Cell type: Regulatory CD25+ T cell, Peripheral blood
Species: Homo sapiens
Database: CellMarker 2.0
Papers: CD4 + CD25 + LAG3 + T Cells With a Feature of Th17 Cells Associated With Systemic Lupus Erythematosus Disease Activity. Frontiers in immunology 2019 (PMID 31354747)
Tissue: Peripheral blood
Condition: normal

Marker genes (2):
- IL2RA (interleukin 2 receptor subunit alpha): reported as CD25; experiment (PMID 31354747)
- CD4 (CD4 molecule): experiment (PMID 31354747)
